AGPAT5
Homo sapiens, miEAA, NPInter mature

microRNAs (25):
hsa-miR-129-2-3p hsa-miR-15b-5p hsa-miR-19a-3p hsa-miR-19b-1-5p hsa-miR-19b-2-5p hsa-miR-3121-3p hsa-miR-3144-3p hsa-miR-3163 hsa-miR-3201 hsa-miR-338-3p hsa-miR-34a-3p hsa-miR-374a-3p hsa-miR-4261 hsa-miR-450b-3p hsa-miR-452-3p hsa-miR-507 hsa-miR-518a-3p hsa-miR-527 hsa-miR-532-3p hsa-miR-543 hsa-miR-551b-3p hsa-miR-557 hsa-miR-578 hsa-miR-590-3p hsa-miR-633
